Decreased specific antibody response to vaccination
Homo sapiens, Human Phenotype Ontology gene annotations

A reduced ability to synthesize postvaccination antibodies against toxoids and polysaccharides in vaccines, as measured by antibody titer determination following vaccination.

Identifier: HP:0032140
Parent terms: is a Impaired specific antibody response
Child terms with annotated genes: Decreased specific antibody response to protein vaccine (26); Decreased specific antibody response to unconjugated polysaccharide vaccine (18); Decreased specific antibody response to protein-conjugated polysaccharide vaccine (6)

Genes with this phenotype in their diseases (6):
- CARMIL2 (capping protein regulator and myosin 1 linker 2): severe combined immunodeficiency due to CARMIL2 deficiency (OMIM:618131)
- IKZF2 (IKAROS family zinc finger 2): immunodysregulation with variable immunodeficiency and autoimmunity (OMIM:621233, 1/2)
- IRF2BP2 (interferon regulatory factor 2 binding protein 2): immunodeficiency, common variable, 14 (OMIM:617765, 1/1)
- KNSTRN (kinetochore localized astrin (SPAG5) binding protein): Combined immunodeficiency with facio-oculo-skeletal anomalies (ORPHA:221139, frequent)
- LRBA (LPS responsive beige-like anchor protein): combined immunodeficiency due to LRBA deficiency (OMIM:614700, 6/8)
- PIK3CD (phosphatidylinositol-4,5-bisphosphate 3-kinase catalytic subunit delta): Combined immunodeficiency with facio-oculo-skeletal anomalies (ORPHA:221139, frequent)

Further genes annotated to more specific terms (40):
- AICDA (activation induced cytidine deaminase)
- ALG12 (ALG12 alpha-1,6-mannosyltransferase)
- ARHGEF1 (Rho guanine nucleotide exchange factor 1)
- B2M (beta-2-microglobulin)
- BTK (Bruton tyrosine kinase)
- CARD11 (caspase recruitment domain family member 11)
- CASP8 (caspase 8)
- CBLB (Cbl proto-oncogene B)
- CD19 (CD19 molecule)
- CD247 (CD247 molecule)
- CD70 (CD70 molecule)
- CD81 (CD81 molecule)
- CORO1A (coronin 1A)
- CR2 (complement C3d receptor 2)
- CTPS1 (CTP synthase 1)
- DCLRE1C (DNA cross-link repair 1C)
- HYOU1 (hypoxia up-regulated 1)
- ICOS (inducible T cell costimulator)
- IKBKG (inhibitor of nuclear factor kappa B kinase regulatory subunit gamma)
- IL27RA (interleukin 27 receptor subunit alpha)
- IRAK4 (interleukin 1 receptor associated kinase 4)
- ITPR3 (inositol 1,4,5-trisphosphate receptor type 3)
- MALT1 (MALT1 paracaspase)
- POLD1 (DNA polymerase delta 1, catalytic subunit)
- PTCRA (pre T cell antigen receptor alpha)
- RAC2 (Rac family small GTPase 2)
- RAG1 (recombination activating 1)
- RAG2 (recombination activating 2)
- REL (REL proto-oncogene, NF-kB subunit)
- RIPK1 (receptor interacting serine/threonine kinase 1)
- RNF31 (ring finger protein 31)
- SASH3 (SAM and SH3 domain containing 3)
- SEC61A1 (SEC61 translocon subunit alpha 1)
- TCF3 (transcription factor 3)
- TNFRSF13B (TNF receptor superfamily member 13B)
- TNFRSF13C (TNF receptor superfamily member 13C)
- TNFRSF9 (TNF receptor superfamily member 9)
- TOP2B (DNA topoisomerase II beta)
- TRAF3 (TNF receptor associated factor 3)
- ZAP70 (zeta chain of T cell receptor associated protein kinase 70)
